microRNA set: PON2
Species: Homo sapiens
Database: miEAA, NPInter precursor

microRNAs (3):
hsa-mir-148b, hsa-mir-6766, hsa-mir-6838
